Disease: beta-ureidopropionase deficiency
Species: Homo sapiens
Database: GenCC gene-disease validity submissions
Identifier: MONDO:0013164

Genes (1):
- UPB1 (beta-ureidopropionase 1): strong (autosomal recessive, Labcorp Genetics (formerly Invitae)) PMID:15385443 PMID:22525402; strong (autosomal recessive, Laboratory for Molecular Medicine); supportive (autosomal recessive, Orphanet) PMID:15385443; strong (autosomal recessive, PanelApp Australia) PMID:15385443 PMID:17964839
